Gene list: decreased aggression towards males
Species: Mus musculus (genes given as human orthologs)
Database: Harmonizome dataset MPO Gene-Phenotype Associations
Description: when compared to controls, subjects exhibit less than normal level of domineering, assaultive posture and/or hostile physical action towards male mice (Mammalian Phenotype Ontology, MP_0003862)
Link: http://www.informatics.jax.org/searches/Phat.cgi?id=MP:0003862
Set type: phenotype
Association: gene-phenotype associations from phenotyping studies of knockout mice
Measurement: association by various assays depending on phenotype

Genes (13):
APBA2 CYP19A1 DRD2 ESR1 GAD2 GNG2 GRIA1 GRN KIRREL3 LSAMP MC5R NOS1 TRPC2
